Organism: Homo sapiens
Source: DisGeNET, curated associations
Class: Disease or Syndrome

Associated genes (5):
- SLC4A1 (solute carrier family 4 member 1 (Diego blood group)): score 0.80; CTD, GENOMICS_ENGLAND, ORPHANET; 3 papers
- ATP6V0A4 (ATPase H+ transporting V0 subunit a4): score 0.50; GENOMICS_ENGLAND; 0 papers
- ATP6V1B1 (ATPase H+ transporting V1 subunit B1): score 0.40; GENOMICS_ENGLAND; 0 papers
- WDR72 (WD repeat domain 72): score 0.31; GENOMICS_ENGLAND; 1 papers
- SLC4A4 (solute carrier family 4 member 4): score 0.30; CTD; 1 papers

Disease: Distal Renal Tubular Acidosis
UMLS: C1704380
